# negative regulation of meiotic nuclear division

Organism: Homo sapiens
Source: miEAA, miRPathDB GO Biological process mature

microRNAs (2):
- hsa-miR-215-5p
- hsa-miR-192-5p
